Organism: Homo sapiens
Source: Harmonizome dataset GO Biological Process Annotations 2023
Set type: biological process
Association: gene-biological process associations from curated gene annotations
Measurement: association by literature curation

Genes (66):
AQP1, ATF4, ATR, AURKB, BAK1, BMF, CASP9, CDC25A, COPS9, CREBBP, CUL4A, CUL4B, DDB1, DDB2, DHX36, DMBT1, EIF2AK4, EIF2S1, EP300, ERCC4, GPR52, GPR88, GRK1, INO80, KDM1A,
LOC101060233, MAPK13, METTL3, MYC, N4BP1, NEDD4, NOC2L, NPM1, NSMCE3, OPN1LW, OPN1MW, OPN1MW2, OPN1SW, OPN3, OPN4, OPN5, PARP1, PCNA, POLD1, PRKCD, PTPRK, RBX1, RGR, RHBDD1, RHNO1,
RHO, RPL26, RRH, RUVBL2, SDE2, SMPD1, TAF1, TENT4A, TMEM161A, TP53, TRIAP1, TRPM1, USP28, USP47, YY1, ZBTB1

Set: cellular response to light stimulus
Any process that results in a change in state or activity of a cell (in terms of movement, secretion, enzyme production, gene expression, etc.) as a result of a light stimulus, electromagnetic radiation of wavelengths classified as infrared, visible or ultraviolet light. (Gene Ontology, GO_0071482)
Link: http://amigo.geneontology.org/amigo/term/GO_0071482
